Organism: Rattus norvegicus
Source: Rat Genome Database, Mammalian Phenotype annotations

Genes whose perturbation gives this phenotype (1):
- Fmr1 (fragile X messenger ribonucleoprotein 1): PMID:33031903

Phenotype: increased fear-related response
greater emotional response related to anticipation of specific pain or danger
Identifier: MP:0003459
Parent terms: is a abnormal fear-related response
